microRNA set: G beta:gamma signalling through BTK
Species: Homo sapiens
Database: miEAA, miRPathDB Reactome mature

microRNAs (3):
hsa-miR-6816-3p hsa-miR-1287-5p hsa-miR-8080
